Organism: Homo sapiens
Source: Harmonizome dataset HPO Gene-Disease Associations
Set type: phenotype
Association: gene-phenotype associations by mapping disease genes to disease phenotypes
Measurement: association by data aggregation

Genes (113):
- INSR (insulin receptor)
- OTX2 (orthodenticle homeobox 2)
- DCAF17 (DDB1 and CUL4 associated factor 17)
- DUSP6 (dual specificity phosphatase 6)
- POU1F1 (POU class 1 homeobox 1)
- LHX4 (LIM homeobox 4)
- MT-ND5 (mitochondrially encoded NADH dehydrogenase 5)
- STAT5B (signal transducer and activator of transcription 5B)
- SLC16A2 (solute carrier family 16 member 2)
- HSD17B4 (hydroxysteroid 17-beta dehydrogenase 4)
- AVP (arginine vasopressin)
- HFM1 (helicase for meiosis 1)
- SHH (sonic hedgehog signaling molecule)
- ALMS1 (ALMS1 centrosome and basal body associated protein)
- SMARCAL1 (SNF2 related chromatin remodeling annealing helicase 1)
- TBX3 (T-box transcription factor 3)
- ARNT2 (aryl hydrocarbon receptor nuclear translocator 2)
- FOXL2 (forkhead box L2)
- CRH (corticotropin releasing hormone)
- SOX2 (SRY-box transcription factor 2)
- GMPPA (GDP-mannose pyrophosphorylase A)
- MT-TF (mitochondrially encoded tRNA phenylalanine)
- SSTR5 (somatostatin receptor 5)
- GH1 (growth hormone 1)
- PITX2 (paired like homeodomain 2)
- PTCH1 (patched 1)
- KISS1R (KISS1 receptor)
- SOX3 (SRY-box transcription factor 3)
- MT-ND1 (mitochondrially encoded NADH dehydrogenase 1)
- FGFR1 (fibroblast growth factor receptor 1)
- FMR1 (fragile X messenger ribonucleoprotein 1)
- MT-TS1 (mitochondrially encoded tRNA serine 1 (UCN))
- SOX10 (SRY-box transcription factor 10)
- NDN (necdin, MAGE family member)
- SIX6 (SIX homeobox 6)
- FSHR (follicle stimulating hormone receptor)
- TMCO1 (transmembrane and coiled-coil domains 1)
- PROKR2 (prokineticin receptor 2)
- GHRHR (growth hormone releasing hormone receptor)
- MEN1 (menin 1)
- MT-CO3 (mitochondrially encoded cytochrome c oxidase III)
- SNRPN (small nuclear ribonucleoprotein polypeptide N)
- FGF8 (fibroblast growth factor 8)
- IL17RD (interleukin 17 receptor D)
- BMP4 (bone morphogenetic protein 4)
- WDR11 (WD repeat domain 11)
- FOS (Fos proto-oncogene, AP-1 transcription factor subunit)
- RRM2B (ribonucleotide reductase regulatory TP53 inducible subunit M2B)
- AIP (AHR interacting HSP90 co-chaperone)
- CDKN1C (cyclin dependent kinase inhibitor 1C)
- EDA (ectodysplasin A)
- H19 (H19 imprinted maternally expressed transcript)
- BSCL2 (BSCL2 lipid droplet biogenesis associated, seipin)
- BTK (Bruton tyrosine kinase)
- HS6ST1 (heparan sulfate 6-O-sulfotransferase 1)
- CDKN1B (cyclin dependent kinase inhibitor 1B)
- AAAS (aladin WD repeat nucleoporin)
- CNBP (CCHC-type zinc finger nucleic acid binding protein)
- TACR3 (tachykinin receptor 3)
- CHD7 (chromodomain helicase DNA binding protein 7)
- MT-ND6 (mitochondrially encoded NADH dehydrogenase 6)
- ANOS1 (anosmin 1)
- SPRY4 (sprouty RTK signaling antagonist 4)
- AGPAT2 (1-acylglycerol-3-phosphate O-acyltransferase 2)
- TBX19 (T-box transcription factor 19)
- PROK2 (prokineticin 2)
- MT-ATP8 (mitochondrially encoded ATP synthase 8)
- FLRT3 (fibronectin leucine rich transmembrane protein 3)
- MT-TQ (mitochondrially encoded tRNA glutamine)
- FEZF1 (FEZ family zinc finger 1)
- PRKCA (protein kinase C alpha)
- WASHC5 (WASH complex subunit 5)
- PAX8 (paired box 8)
- MT-TW (mitochondrially encoded tRNA tryptophan)
- SLC29A3 (solute carrier family 29 member 3)
- SEMA3E (semaphorin 3E)
- HPGD (15-hydroxyprostaglandin dehydrogenase)
- SEMA3A (semaphorin 3A)
- MT-TH (mitochondrially encoded tRNA histidine)
- MT-TL1 (mitochondrially encoded tRNA leucine 1 (UUA/G))
- MT-ND4 (mitochondrially encoded NADH dehydrogenase 4)
- HBB (hemoglobin subunit beta)
- LHCGR (luteinizing hormone/choriogonadotropin receptor)
- MT-CO2 (mitochondrially encoded cytochrome c oxidase II)
- ANK1 (ankyrin 1)
- EDA2R (ectodysplasin A2 receptor)
- LHX3 (LIM homeobox 3)
- PROP1 (PROP paired-like homeobox 1)
- MT-CO1 (mitochondrially encoded cytochrome c oxidase I)
- B3GLCT (beta 3-glucosyltransferase)
- FGF17 (fibroblast growth factor 17)
- TSHR (thyroid stimulating hormone receptor)
- PRKAR1A (protein kinase cAMP-dependent type I regulatory subunit alpha)
- GNAS (GNAS complex locus)
- VPS13B (vacuolar protein sorting 13 homolog B)
- AR (androgen receptor)
- SIX3 (SIX homeobox 3)
- SECISBP2 (SECIS binding protein 2)
- TP63 (tumor protein p63)
- HESX1 (HESX homeobox 1)
- NKX2-1 (NK2 homeobox 1)
- MT-TS2 (mitochondrially encoded tRNA serine 2 (AGU/C))
- CYP11A1 (cytochrome P450 family 11 subfamily A member 1)
- GLI3 (GLI family zinc finger 3)
- LEPR (leptin receptor)
- CAV1 (caveolin 1)
- THRB (thyroid hormone receptor beta)
- NSMF (NMDA receptor synaptonuclear signaling and neuronal migration factor)
- CEP57 (centrosomal protein 57)
- GLI2 (GLI family zinc finger 2)
- POMC (proopiomelanocortin)
- SLCO2A1 (solute carrier organic anion transporter family member 2A1)
- STAG3 (STAG3 cohesin complex component)

Set: abnormality of the pituitary gland
An anomaly of the pituitary gland. (Human Phenotype Ontology, HP_0012503)
Link: http://compbio.charite.de/hpoweb/showterm?id=HP:0012503
